Organism: Xenopus laevis
Source: Gene Ontology annotations
Aspect: biological process
Evidence codes: IDA direct assay

Genes annotated directly (3):
- fgf8.L (fibroblast growth factor 8 L homeolog): acts upstream of or within, IDA (occurs in basement membrane) PMID:29079423
- krt12.6.S (keratin 12, gene 6 S homeolog): acts upstream of or within, IDA (occurs in basement membrane) PMID:29079423
- krt62.L (keratin 62 L homeolog): acts upstream of or within, IDA (occurs in basement membrane) PMID:29079423

GO term: limb bud formation
The process pertaining to the initial formation of a limb bud from unspecified parts. This process begins with the formation of a local condensation of mesenchyme cells within the prospective limb field, and ends when a limb bud is recognizable.
Identifier: GO:0060174
Synonyms: limb formation; limbbud formation
Parent terms: is a anatomical structure formation involved in morphogenesis; part of limb morphogenesis
